Organism: Candida parapsilosis CDC317
Source: Gene Ontology annotations
Aspect: biological process
Evidence codes: IEA electronic annotation

Genes annotated directly (1):
- CPAR2_600670 (uncharacterized protein): acts upstream of or within, IEA

GO term: centromere clustering at the mitotic interphase nuclear envelope
The process in which chromatin, or kinetochores are anchored to the nuclear envelope. This process involves the microtubule cytoskeleton, and nuclear tethering factors and is responsible for the Rabl-like configuration of chromosomes in the interphase nuclei.
Identifier: GO:0072766
Synonyms: kinetochore clustering at the old mitotic spindle pole body
Parent terms: is a chromosome attachment to the nuclear envelope; is a centromere clustering; is a mitotic cell cycle process
